Organism: Homo sapiens
Source: Enrichr library HuBMAP ASCTplusB augmented 2022
Set type: marker genes of a cell type
Resource: https://hubmapconsortium.github.io/ccf-asct-reporter/

Genes (101):
- HBA2 (hemoglobin subunit alpha 2)
- CR1 (complement C3b/C4b receptor 1 (Knops blood group))
- HTR3A (5-hydroxytryptamine receptor 3A)
- HSPA7 (heat shock protein family A (Hsp70) member 7 (pseudogene))
- H2BP2 (H2B histone pseudogene 2)
- CDH5 (cadherin 5)
- SAA1 (serum amyloid A1)
- SIGLEC1 (sialic acid binding Ig like lectin 1)
- CD300LF (CD300 molecule like family member f)
- C1QA (complement C1q A chain)
- CD163 (CD163 molecule)
- ADORA3 (adenosine A3 receptor)
- REG1B (regenerating family member 1 beta)
- SIGLEC14 (sialic acid binding Ig like lectin 14)
- PTPRB (protein tyrosine phosphatase receptor type B)
- TLR4 (toll like receptor 4)
- GJA5 (gap junction protein alpha 5)
- PEG3 (paternally expressed 3)
- S100A12 (S100 calcium binding protein A12)
- DYSF (dysferlin)
- F13A1 (coagulation factor XIII A chain)
- AF186192.5
- C1QC (complement C1q C chain)
- TYROBP (transmembrane immune signaling adaptor TYROBP)
- CCL19 (C-C motif chemokine ligand 19)
- PHYHIP (phytanoyl-CoA 2-hydroxylase interacting protein)
- RP11-248C1.3
- NNMT (nicotinamide N-methyltransferase)
- ZNF454 (zinc finger protein 454)
- STAB1 (stabilin 1)
- TIMP4 (TIMP metallopeptidase inhibitor 4)
- KRABD1 (KRAB domain containing 1)
- TREM1 (triggering receptor expressed on myeloid cells 1)
- CHL1 (cell adhesion molecule L1 like)
- SEMA6B (semaphorin 6B)
- CCL21 (C-C motif chemokine ligand 21)
- SLCO2A1 (solute carrier organic anion transporter family member 2A1)
- MRC1 (mannose receptor C-type 1)
- PRPH (peripherin)
- SELE (selectin E)
- SHE (Src homology 2 domain containing E)
- MEDAG (mesenteric estrogen dependent adipogenesis)
- RAMP3 (receptor activity modifying protein 3)
- CD209 (CD209 molecule)
- TMIGD3 (transmembrane and immunoglobulin domain containing 3)
- S100A9 (S100 calcium binding protein A9)
- GPIHBP1 (glycosylphosphatidylinositol anchored high density lipoprotein binding protein 1)
- RPL7AP28 (ribosomal protein L7a pseudogene 28)
- TPSB2 (tryptase beta 2)
- THBS1 (thrombospondin 1)
- MS4A6A (membrane spanning 4-domains A6A)
- C1S (complement C1s)
- RP5-877J2.1
- PLVAP (plasmalemma vesicle associated protein)
- SERPINA3 (serpin family A member 3)
- HMGB3P9 (high mobility group box 3 pseudogene 9)
- FPR2 (formyl peptide receptor 2)
- CTD-2270N23.1
- NSG2 (neuronal vesicle trafficking associated 2)
- CD163L1 (CD163 molecule like 1)
- SELP (selectin P)
- MMRN1 (multimerin 1)
- ZNF300P1 (zinc finger protein 300 pseudogene 1)
- FOLR2 (folate receptor beta)
- MARCO (macrophage receptor with collagenous structure)
- FHL5 (four and a half LIM domains 5)
- C1QB (complement C1q B chain)
- FCN3 (ficolin 3)
- C3 (complement C3)
- MT1M (metallothionein 1M)
- ADAP2 (ArfGAP with dual PH domains 2)
- FABP4 (fatty acid binding protein 4)
- ACKR1 (atypical chemokine receptor 1 (Duffy blood group))
- LILRB2 (leukocyte immunoglobulin like receptor B2)
- SIGLEC7 (sialic acid binding Ig like lectin 7)
- MPEG1 (macrophage expressed 1)
- CEACAM4 (CEA cell adhesion molecule 4)
- LYVE1 (lymphatic vessel endothelial hyaluronan receptor 1)
- FPR1 (formyl peptide receptor 1)
- PECAM1 (platelet and endothelial cell adhesion molecule 1)
- S100A8 (S100 calcium binding protein A8)
- FCGR3B (Fc gamma receptor IIIb)
- ECHDC3 (enoyl-CoA hydratase domain containing 3)
- HBA1 (hemoglobin subunit alpha 1)
- MS4A4A (membrane spanning 4-domains A4A)
- FCGR2C (Fc gamma receptor IIc (gene/pseudogene))
- MNDA (myeloid cell nuclear differentiation antigen)
- CXCL2 (C-X-C motif chemokine ligand 2)
- CD14 (CD14 molecule)
- DEFA1 (defensin alpha 1)
- CYBB (cytochrome b-245 beta chain)
- ADGRG3 (adhesion G protein-coupled receptor G3)
- MS4A14 (membrane spanning 4-domains A14)
- CLDN5 (claudin 5)
- COX7A1 (cytochrome c oxidase subunit 7A1)
- VWF (von Willebrand factor)
- C7 (complement C7)
- FTH1P7 (ferritin heavy chain 1 pseudogene 7)
- VSIG4 (V-set and immunoglobulin domain containing 4)
- CCL24 (C-C motif chemokine ligand 24)
- IGHD (immunoglobulin heavy constant delta)

Gene set: macrophage - Small Intestine
